Organism: Xenopus tropicalis
Source: Gene Ontology annotations
Aspect: molecular function
Evidence codes: IBA biological aspect of ancestor; IEA electronic annotation

Genes annotated directly (1):
- dctpp1: enables, IEA; IBA

GO term: dCTP diphosphatase activity
Catalysis of the reaction: dCTP + H2O = dCMP + H+ + diphosphate.
Identifier: GO:0047840
Synonyms: dCTP pyrophosphatase activity
Parent terms: is a nucleoside triphosphate diphosphatase activity
